Tonsil-L2-Short Lived IgM+ PC
Homo sapiens, Enrichr library Azimuth 2023

Set type: marker genes of a cell type
Resource: https://azimuth.hubmapconsortium.org/

Genes (9):
- LINC02362 (long independently transcribed non-coding RNA 2362)
- LINC01485 (long independently transcribed non-coding RNA 1485)
- CHPF (chondroitin polymerizing factor)
- LARP1B (La ribonucleoprotein 1B)
- ELL2 (elongation factor for RNA polymerase II 2)
- WFS1 (wolframin ER transmembrane glycoprotein)
- LINC01484 (long independently transcribed non-coding RNA 1484)
- SAMD7 (sterile alpha motif domain containing 7)
- TXNDC5 (thioredoxin domain containing 5)
